# positive regulation of hepatocyte differentiation

Organism: Sus scrofa
Source: Gene Ontology annotations
Aspect: biological process
Evidence codes: IEA electronic annotation

Any process that activates or increases the rate or extent of hepatocyte differentiation.

Genes annotated directly (1):
- MESP1 (mesoderm posterior bHLH transcription factor 1): involved in, IEA

Identifier: GO:0070368
Synonyms: positive regulation of liver cell differentiation; up regulation of hepatocyte differentiation; up-regulation of hepatocyte differentiation; upregulation of hepatocyte differentiation
Parent terms: is a positive regulation of epithelial cell differentiation; is a positive regulation of multicellular organismal process; is a regulation of hepatocyte differentiation
Regulates: positively regulates hepatocyte differentiation
